Pathway: Interleukin-20 family signaling
Species: Rattus norvegicus
Database: Reactome, Enrichment Map gene sets
Identifier: 10185633
Note: members projected from human orthologs

Genes (22):
Il24, Stat3, Il19, Il20ra, Il20rb, Ifnl1, Jak1, Il22ra2, Il22ra1, Ifnlr1, Stat2, Il10rb, Stat5b, Tyk2, Jak3, Stat1, Jak2, Ptpn11, Il22, Ifnl3, Stat5a, Il20
